Curated Gene Ontology annotations of one organism
Evidence codes: EXP inferred from experiment; ISS sequence or structural similarity

glycerol kinase activity (molecular function, GO:0004370)
- glpK (Glycerol kinase): enables, ISS

metalloendopeptidase activity (molecular function, GO:0004222)
- botA (Botulinum neurotoxin type A2): enables, EXP PMID:16846233

glycerol metabolic process (biological process, GO:0006071)
- glpK: involved in, ISS

Organism: Clostridium botulinum A2 str. Kyoto
